Organism: Schizosaccharomyces pombe
Source: PomBase single-locus phenotype annotations

Genes whose perturbation gives this phenotype (1):
- dcr1 (dicer): dcr1delta (deletion, Other) PMID:25417108

Phenotype: decreased tDNA antisense small RNA level
A cell phenotype observed in the vegetative growth phase of the life cycle in which the amount of small RNA (such as siRNA) derived from antisense transcription of transfer RNA genes measured in a cell is lower than normal.
Identifier: FYPO:0004818
Synonyms: decreased antisense small RNA at tDNA; decreased antisense transcription-derived small RNA level at tDNA; decreased tDNA antisense small RNA level during vegetative growth; reduced tDNA antisense small RNA level
Parent terms: is a decreased antisense RNA level
